GOBP_VENTRICULAR_SEPTUM_DEVELOPMENT
Homo sapiens, MSigDB 2026.2.Hs, GO biological process

ventricular septum development

Exact source: GO:0003281

Members (48):
- ACVR1 (activin A receptor type 1)
- ADAMTS19 (ADAM metallopeptidase with thrombospondin type 1 motif 19)
- APLNR (apelin receptor)
- BMP4 (bone morphogenetic protein 4)
- BMPR1A (bone morphogenetic protein receptor type 1A)
- BMPR2 (bone morphogenetic protein receptor type 2)
- CITED2 (Cbp/p300 interacting transactivator with ED-rich tail 2)
- DAND5 (DAN domain BMP antagonist family member 5)
- FGFR2 (fibroblast growth factor receptor 2)
- GATA3 (GATA binding protein 3)
- GATA4 (GATA binding protein 4)
- GJA5 (gap junction protein alpha 5)
- HECTD1 (HECT domain E3 ubiquitin protein ligase 1)
- HES1 (hes family bHLH transcription factor 1)
- HEY1 (hes related family bHLH transcription factor with YRPW motif 1)
- HEY2 (hes related family bHLH transcription factor with YRPW motif 2)
- HEYL (hes related family bHLH transcription factor with YRPW motif like)
- ID2 (inhibitor of DNA binding 2)
- MATR3 (matrin 3)
- MDM4 (MDM4 regulator of p53)
- MIR1-1 (microRNA 1-1)
- NKX2-5 (NK2 homeobox 5)
- NOG (noggin)
- NOS3 (nitric oxide synthase 3)
- NOTCH1 (notch receptor 1)
- PAX8 (paired box 8)
- PDE2A (phosphodiesterase 2A)
- PROX1 (prospero homeobox 1)
- RBPJ (recombination signal binding protein for immunoglobulin kappa J region)
- ROBO1 (roundabout guidance receptor 1)
- ROBO2 (roundabout guidance receptor 2)
- SALL1 (spalt like transcription factor 1)
- SLIT2 (slit guidance ligand 2)
- SLIT3 (slit guidance ligand 3)
- SMAD4 (SMAD family member 4)
- SMAD7 (SMAD family member 7)
- SOX11 (SRY-box transcription factor 11)
- SOX4 (SRY-box transcription factor 4)
- STRA6 (signaling receptor and transporter of retinol STRA6)
- TBX5 (T-box transcription factor 5)
- TGFB2 (transforming growth factor beta 2)
- TGFBR1 (transforming growth factor beta receptor 1)
- TGFBR2 (transforming growth factor beta receptor 2)
- TGFBR3 (transforming growth factor beta receptor 3)
- WNT11 (Wnt family member 11)
- WNT5A (Wnt family member 5A)
- ZFPM1 (zinc finger protein, FOG family member 1)
- ZFPM2 (zinc finger protein, FOG family member 2)
